Organism: Danio rerio
Source: Alliance of Genome Resources disease annotations
Further genes annotated only to more specific terms: 632
Evidence codes: IC inferred by curator; IEA electronic annotation

Associated genes (54):
- acana (aggrecan a): implicated via orthology, IEA based on ACAN (Hsa)
- acanb (aggrecan b): marker via orthology, IEA based on Acan (Rno) | implicated via orthology, IEA based on ACAN (Hsa)
- arcn1a (archain 1a): implicated via orthology, IEA based on ARCN1 (Hsa)
- arcn1b (archain 1b): implicated via orthology, IEA based on ARCN1 (Hsa)
- csf1ra (colony stimulating factor 1 receptor, a): implicated via orthology, IEA based on Csf1r (Rno)
- csf1rb (colony stimulating factor 1 receptor, b): implicated via orthology, IEA based on Csf1r (Rno)
- csgalnact1a (chondroitin sulfate N-acetylgalactosaminyltransferase 1a): implicated via orthology, IEA based on CSGALNACT1 (Hsa)
- csgalnact1b (chondroitin sulfate N-acetylgalactosaminyltransferase 1b): implicated via orthology, IEA based on CSGALNACT1 (Hsa)
- fam111a.1 (FAM111 trypsin like peptidase A, tandem duplicate 1): implicated via orthology, IEA based on FAM111A (Hsa)
- fam111a.2 (FAM111 trypsin like peptidase A, tandem duplicate 2): implicated via orthology, IEA based on FAM111A (Hsa)
- flnba (filamin B a): implicated via orthology, IEA based on FLNB (Hsa)
- flnbb (filamin B b): implicated via orthology, IEA based on FLNB (Hsa)
- fto (FTO alpha-ketoglutarate dependent dioxygenase): implicated via orthology, IEA based on FTO (Hsa)
- gh1 (growth hormone 1): marker via orthology, IEA based on Gh1 (Rno) | implicated via orthology, IEA based on GH1 (Hsa), Gh1 (Rno)
- ghra (growth hormone receptor a): implicated via orthology, IEA based on GHR (Hsa)
- ghrb (growth hormone receptor b): implicated via orthology, IEA based on GHR (Hsa)
- ghrl (ghrelin and obestatin prepropeptide): marker via orthology, IEA based on GHRL (Hsa)
- ghsra (growth hormone secretagogue receptor a): implicated via orthology, IEA based on GHSR (Hsa)
- ghsrb (growth hormone secretagogue receptor b): implicated via orthology, IEA based on GHSR (Hsa)
- gnpnat1 (glucosamine-phosphate N-acetyltransferase 1): implicated via orthology, IEA based on GNPNAT1 (Hsa)
- gsc (goosecoid): implicated via orthology, IEA based on GSC (Hsa)
- hnrnph1 (heterogeneous nuclear ribonucleoprotein H1): implicated via orthology, IEA based on HNRNPH1 (Hsa)
- hnrnph1l (heterogeneous nuclear ribonucleoprotein H1, like): implicated via orthology, IEA based on HNRNPH1 (Hsa)
- hspa9 (heat shock protein family A (Hsp70) member 9): implicated via orthology, IEA based on HSPA9 (Hsa)
- igf1 (insulin like growth factor 1): marker via orthology, IEA based on Igf1 (Rno) | implicated via orthology, IEA based on IGF1 (Hsa)
- igfbp3 (insulin like growth factor binding protein 3): marker via orthology, IEA based on IGFBP3 (Hsa)
- lbr (lamin B receptor): implicated via orthology, IEA based on LBR (Hsa)
- lmbr1 (limb development membrane protein 1): implicated via orthology, IEA based on lmbr-1 (Cel)
- lmbr1l (limb development membrane protein 1 like): implicated via orthology, IEA based on lmbr-1 (Cel)
- lrp4 (low density lipoprotein receptor-related protein 4): implicated, IC PMID:30327840
- mdm2 (MDM2 proto-oncogene): implicated via orthology, IEA based on MDM2 (Hsa)
- met (MET proto-oncogene, receptor tyrosine kinase): implicated via orthology, IEA based on MET (Hsa)
- nae1 (nedd8 activating enzyme E1 subunit 1): implicated via orthology, IEA based on NAE1 (Hsa)
- npr2 (natriuretic peptide receptor 2): implicated via orthology, IEA based on Npr2 (Mmu)
- npr3 (natriuretic peptide receptor 3): implicated via orthology, IEA based on NPR3 (Hsa)
- nsd1a (nuclear receptor binding SET domain protein 1a): implicated via orthology, IEA based on NSD1 (Hsa)
- nsd1b (nuclear receptor binding SET domain protein 1b): implicated via orthology, IEA based on NSD1 (Hsa)
- pappa2 (pappalysin 2): implicated via orthology, IEA based on PAPPA2 (Hsa)
- pkdcca (protein kinase domain containing, cytoplasmic a): implicated via orthology, IEA based on PKDCC (Hsa)
- prkg2 (protein kinase cGMP-dependent 2): implicated via orthology, IEA based on Prkg2 (Rno)
- puf60a (poly-U binding splicing factor a): implicated via orthology, IEA based on PUF60 (Hsa)
- puf60b (poly-U binding splicing factor b): implicated via orthology, IEA based on PUF60 (Hsa)
- smad4a (SMAD family member 4a): implicated via orthology, IEA based on SMAD4 (Hsa)
- smad4b (SMAD family member 4b): implicated via orthology, IEA based on SMAD4 (Hsa)
- smtla (somatolactin alpha): implicated via orthology, IEA based on GH1 (Hsa)
- smtlb (somatolactin beta): implicated via orthology, IEA based on GH1 (Hsa)
- tbce (tubulin folding cofactor E): implicated via orthology, IEA based on TBCE (Hsa)
- tg (thyroglobulin): implicated via orthology, IEA based on Tg (Rno)
- tnfrsf11a (tumor necrosis factor receptor superfamily, member 11a, NFKB activator): implicated via orthology, IEA based on TNFRSF11A (Hsa)
- trim37 (tripartite motif containing 37): implicated via orthology, IEA based on TRIM37 (Hsa)
- tshr (thyroid stimulating hormone receptor): implicated via orthology, IEA based on Tshr (Rno)
- vdra (vitamin D receptor a): implicated via orthology, IEA based on VDR (Hsa)
- vdrb (vitamin D receptor b): implicated via orthology, IEA based on VDR (Hsa)
- wwox (WW domain containing oxidoreductase): implicated via orthology, IEA based on Wwox (Rno)

Disease: bone development disease
A bone disease that results in abnormal growth and development located in bone or located in cartilage.
Identifier: DOID:0080006
Synonyms: bone dysplasia; bone dysplasias; developmental bone disease; developmental bone diseases
Parent terms: is a bone disease; is a Developmental Disease
Child terms with annotated genes: Marshall-Smith syndrome (2); developmental dysplasia of the hip (4); kyphomelic dysplasia (2); craniolenticulosutural dysplasia (2); Miura type epiphyseal chondrodysplasia (1); STAD syndrome (2); FICUS syndrome (1); kyphomelic dysplasia, Itai-Ikegawa type (2); Elsahy-Waters syndrome (1); vitamin D-dependent rickets (7); mandibuloacral dysplasia (2); split hand-foot malformation (5); Fuhrmann syndrome (1); camptodactyly-tall stature-scoliosis-hearing loss syndrome (1); Lenz-Majewski hyperostotic dwarfism (2); Malan syndrome (2); SHOX-related short stature (1); clubfoot (17); Proteus syndrome (1); Marfan syndrome (35); KBG syndrome (1); dysostosis (220); osteochondrodysplasia (303); nevoid basal cell carcinoma syndrome (7); Acro-Osteolysis (2); Short Stature, Facial Dysmorphism, and Skeletal Anomalies with or without Cardiac Anomalies (3); Gigantism (3); Bent Bone Dysplasia Syndrome (2); Dwarfism (168)
